TG(18:1(11Z)/20:0/20:4(5Z,8Z,11Z,14Z))
Homo sapiens, Harmonizome dataset HMDB Metabolites of Enzymes

Link: http://www.hmdb.ca/metabolites/HMDB49166
Set type: metabolite
Association: protein-metabolite associations by manual literature curation
Measurement: association by literature curation

Genes (34):
APOA1, APOA4, APOA5, APOB, APOC3, APOE, CD36, CEL, CES1, CETP, CPT1A, CPT1B, CPT2, DGAT1, DGAT2, LIPA, LIPC, LIPE, LIPF, LIPG, LPL, MGLL, MOGAT1, MOGAT2, MOGAT3,
MTTP, P4HB, PLB1, PNLIP, PNLIPRP1, PNLIPRP2, PNPLA3, PNPLA4, SLC27A1
